HIST1H1D
Homo sapiens, Enrichr library Enrichr Submissions TF-Gene Coocurrence

Set type: genes that most often occur with a transcription factor in gene lists submitted by users
Resource: http://amp.pharm.mssm.edu/Enrichr

Genes (299):
ABCB1, ACTB, AHNAK, AKAP12, ALDOA, ANLN, ANXA1, ANXA2, ARHGAP11A, ASF1B, ASNS, ASPM, ATAD2, ATF3, AURKA, AURKB, BASP1, BHLHE40, BIRC5, BLM, BRCA1, BRCA2, BUB1, BUB1B, CAPG,
CCNA2, CCNB1, CCNB2, CCNE2, CCNF, CDC20, CDC25C, CDC45, CDC6, CDCA2, CDCA3, CDCA5, CDCA7, CDCA8, CDK1, CDKN1A, CDKN3, CDT1, CELSR1, CENPA, CENPE, CENPF, CENPK, CEP55, CFL1,
CHAF1B, CHEK1, CIT, CKAP2, CKAP2L, CKB, CKS2, CLSPN, COL1A1, CXCL10, DDIT4, DDR2, DEPDC1, DEPDC1B, DLC1, DLGAP5, DPYSL2, DTL, DUSP1, DUSP6, E2F8, ECT2, EEF1A1, EGR1, ENO1,
EPRS1, ESCO2, ESPL1, EXO1, EZR, FABP5, FANCA, FANCI, FASN, FBXO5, FEN1, FLNA, FLNB, FN1, FOS, FOXM1, FSCN1, GAPDH, GDF15, GINS1, GINS2, GMNN, GTSE1, H1-0, H1-1,
H1-10, H1-2, H1-4, H1-5, H2AC11, H2AC12, H2AC13, H2AC14, H2AC15, H2AC16, H2AC17, H2AC20, H2AC21, H2AC25, H2AC4, H2AC6, H2AC7, H2AC8, H2AX, H2AZ1, H2BC10, H2BC11, H2BC12, H2BC13, H2BC14,
H2BC15, H2BC17, H2BC21, H2BC3, H2BC4, H2BC5, H2BC6, H2BC7, H2BC8, H2BC9, H3C1, H3C10, H3C11, H3C12, H3C2, H3C3, H3C4, H3C6, H3C7, H3C8, H4C1, H4C11, H4C12, H4C14, H4C2,
H4C3, H4C4, H4C5, H4C6, H4C8, H4C9, HELLS, HJURP, HMGA1, HMGB2, HMMR, HMOX1, HNRNPA1, HNRNPU, HOOK1, HOOK2, HSP90AA1, HSP90AB1, HSPA5, HSPA8, HSPB1, HSPD1, IER3, IQGAP3, ISG15,
JUN, JUNB, KIF11, KIF14, KIF15, KIF20A, KIF20B, KIF22, KIF23, KIF2C, KIF4A, KIFC1, KNL1, KNTC1, KPNA2, LDHA, LGALS1, LGALS3, LMNA, LMNB1, LRIG1, MAD2L1, MARCKSL1, MCM10, MCM2,
MCM3, MCM4, MCM5, MCM6, MCM7, MELK, MIF, MKI67, MLF2, MRPS12, MRPS7, MT2A, MTHFD2, MYBL2, MYC, MYH9, NCAPD2, NCAPG, NCAPG2, NCAPH, NCOA3, NDC80, NEK2, NPM1, NUCLEOLIN,
NUF2, NUSAP1, PARP1, PBK, PCLAF, PCNA, PHGDH, PIM1, PKM, PKN1, PLK1, POLR1G, PRC1, PRDX1, PRIM1, PRNP, PRR11, PSAT1, PSMA7, PSRC1, PTMA, PTP4A3, PTTG1, PXDN, RACGAP1,
RAD51, RAD51AP1, RAN, RFC4, RGS2, RPLP0, RPS6, RRM1, RRM2, S100A10, S100A4, SACK1D, SGK1, SGO1, SHCBP1, SMC2, SMC4, SMIM29, SPAG5, SPC24, SPC25, SPP1, STMN1, TACC3, TFRC,
TGFBI, THBS1, TINAGL1, TK1, TMPO, TOP2A, TPX2, TRAF3, TRIP13, TTK, TUBA1A, TUBA1B, TUBA1C, TUBA4A, TUBB, TUBB4B, TXNIP, TYMS, UBE2C, UBE2T, UHRF1, VCAN, VIM, WDHD1
